ribosome disassembly
Dictyostelium discoideum, Gene Ontology annotations

The disaggregation of a ribosome into its constituent components; includes the dissociation of ribosomal subunits.

Identifier: GO:0032790
Parent terms: is a organelle disassembly
Child terms with annotated genes: rescue of stalled cytosolic ribosome (13)
Aspect: biological process
Evidence codes: IBA biological aspect of ancestor

Genes annotated directly (2):
- DDB_G0268518 (hypothetical protein): involved in, IBA
- gfm2 (mitochondrial translation elongation factor G): involved in, IBA

Further genes annotated to more specific terms (13):
DDB_G0289583, rnf160, DDB_G0272911, DDB_G0285531, ascc2, ascc3, DDB_G0272933, HBS1, DDB_G0285529, gpbB, DDB_G0269884, DDB_G0275581, pelo
